microRNA set: L-glutamine transmembrane transporter activity (GO:0015186)
Species: Homo sapiens
Database: miEAA, GO Annotations indirect mature

microRNAs (463):
hsa-let-7f-5p, hsa-miR-501-5p, hsa-miR-1226-3p, hsa-miR-3654, hsa-miR-5193, hsa-miR-548ay-3p, hsa-miR-3135b, hsa-miR-4306, hsa-miR-8052, hsa-miR-889-3p, hsa-miR-30b-3p, hsa-miR-541-3p, hsa-miR-4682, hsa-miR-6856-3p, hsa-miR-548t-3p, hsa-miR-148a-3p, hsa-miR-4646-3p, hsa-miR-3187-3p, hsa-miR-5192, hsa-miR-15a-3p, hsa-miR-383-3p, hsa-miR-19b-2-5p, hsa-miR-4742-3p, hsa-miR-8076, hsa-miR-4295,
hsa-miR-4662a-3p, hsa-miR-506-5p, hsa-miR-5704, hsa-miR-6774-5p, hsa-miR-450a-1-3p, hsa-miR-6881-3p, hsa-miR-5197-5p, hsa-miR-6857-3p, hsa-miR-4642, hsa-miR-1264, hsa-miR-6880-5p, hsa-miR-1269b, hsa-miR-6894-5p, hsa-miR-6790-3p, hsa-miR-6749-3p, hsa-miR-6756-5p, hsa-miR-603, hsa-miR-1295b-3p, hsa-miR-98-5p, hsa-miR-1245b-3p, hsa-miR-548ba, hsa-miR-212-3p, hsa-miR-6744-3p, hsa-miR-4757-5p, hsa-miR-3661,
hsa-miR-125a-5p, hsa-miR-3926, hsa-miR-4639-3p, hsa-miR-192-5p, hsa-miR-6499-3p, hsa-miR-204-5p, hsa-miR-5010-3p, hsa-miR-4721, hsa-miR-4310, hsa-miR-2113, hsa-miR-6839-3p, hsa-miR-30d-5p, hsa-miR-1260a, hsa-miR-372-5p, hsa-miR-1227-3p, hsa-miR-550a-5p, hsa-miR-124-3p, hsa-miR-30e-5p, hsa-miR-8081, hsa-miR-7107-5p, hsa-miR-320c, hsa-miR-6513-5p, hsa-miR-448, hsa-miR-1911-5p, hsa-miR-4292,
hsa-miR-4717-5p, hsa-miR-4515, hsa-miR-214-5p, hsa-miR-6868-3p, hsa-miR-6741-5p, hsa-miR-106a-5p, hsa-let-7a-5p, hsa-miR-3675-3p, hsa-miR-6811-3p, hsa-miR-181c-5p, hsa-miR-6807-5p, hsa-miR-3922-3p, hsa-miR-4801, hsa-miR-3658, hsa-miR-24-1-5p, hsa-miR-8057, hsa-miR-125b-2-3p, hsa-miR-765, hsa-miR-455-3p, hsa-miR-3138, hsa-miR-8063, hsa-miR-892c-5p, hsa-miR-129-5p, hsa-miR-320a-3p, hsa-miR-6729-3p,
hsa-miR-7151-3p, hsa-miR-5692c, hsa-miR-5590-3p, hsa-miR-24-2-5p, hsa-miR-599, hsa-miR-551b-5p, hsa-miR-3941, hsa-miR-7160-5p, hsa-let-7i-5p, hsa-miR-4454, hsa-miR-5006-3p, hsa-miR-155-5p, hsa-miR-4762-3p, hsa-miR-4711-5p, hsa-miR-4474-5p, hsa-miR-3170, hsa-miR-4500, hsa-miR-548ai, hsa-miR-665, hsa-miR-137-3p, hsa-miR-4701-5p, hsa-miR-7977, hsa-miR-128-3p, hsa-miR-323a-5p, hsa-miR-607,
hsa-miR-548as-3p, hsa-miR-6857-5p, hsa-miR-588, hsa-miR-369-3p, hsa-miR-6727-3p, hsa-miR-130b-3p, hsa-miR-122-5p, hsa-miR-185-5p, hsa-miR-4436b-5p, hsa-miR-1288-3p, hsa-miR-6769a-5p, hsa-miR-6821-3p, hsa-miR-433-3p, hsa-miR-516a-5p, hsa-miR-7154-3p, hsa-miR-3909, hsa-miR-1269a, hsa-miR-640, hsa-miR-488-5p, hsa-miR-330-3p, hsa-miR-6888-5p, hsa-miR-4699-3p, hsa-miR-6791-5p, hsa-miR-6835-3p, hsa-miR-6791-3p,
hsa-miR-3192-3p, hsa-miR-6821-5p, hsa-miR-4317, hsa-miR-7114-5p, hsa-miR-26b-5p, hsa-miR-4728-5p, hsa-miR-6823-5p, hsa-let-7c-5p, hsa-miR-181b-5p, hsa-miR-764, hsa-miR-6778-3p, hsa-miR-24-3p, hsa-miR-3161, hsa-miR-30c-2-3p, hsa-miR-374a-5p, hsa-miR-4652-3p, hsa-miR-181d-5p, hsa-miR-590-3p, hsa-miR-4507, hsa-miR-616-5p, hsa-miR-550a-3-5p, hsa-miR-141-5p, hsa-miR-324-3p, hsa-miR-8086, hsa-miR-454-3p,
hsa-miR-193b-5p, hsa-miR-4775, hsa-miR-194-3p, hsa-miR-3920, hsa-miR-371a-5p, hsa-miR-4639-5p, hsa-miR-3176, hsa-miR-1307-3p, hsa-miR-6780a-3p, hsa-miR-578, hsa-miR-4786-5p, hsa-miR-548aa, hsa-miR-20a-5p, hsa-miR-631, hsa-miR-3159, hsa-miR-378a-5p, hsa-miR-5693, hsa-miR-3666, hsa-miR-373-3p, hsa-miR-20b-5p, hsa-miR-30c-5p, hsa-miR-4524a-3p, hsa-miR-9-3p, hsa-miR-4659a-3p, hsa-miR-205-5p,
hsa-miR-6799-5p, hsa-miR-8064, hsa-miR-562, hsa-miR-6124, hsa-miR-183-5p, hsa-miR-1267, hsa-miR-615-3p, hsa-miR-3664-5p, hsa-miR-29a-5p, hsa-miR-6814-5p, hsa-miR-30c-1-3p, hsa-miR-302a-3p, hsa-miR-519d-5p, hsa-miR-188-3p, hsa-miR-329-3p, hsa-miR-150-5p, hsa-miR-635, hsa-miR-6780a-5p, hsa-miR-371b-5p, hsa-miR-4772-3p, hsa-miR-23b-5p, hsa-miR-570-3p, hsa-miR-4423-5p, hsa-miR-766-5p, hsa-miR-7157-5p,
hsa-miR-320d, hsa-miR-106b-5p, hsa-miR-6890-3p, hsa-miR-3681-3p, hsa-miR-564, hsa-miR-19b-3p, hsa-miR-140-3p, hsa-miR-302c-3p, hsa-miR-4435, hsa-miR-1284, hsa-miR-132-3p, hsa-miR-4704-5p, hsa-miR-1260b, hsa-miR-4252, hsa-miR-4733-3p, hsa-miR-6745, hsa-miR-6792-3p, hsa-miR-4478, hsa-miR-4715-3p, hsa-miR-605-5p, hsa-miR-145-3p, hsa-miR-6788-5p, hsa-miR-520b-3p, hsa-miR-660-3p, hsa-miR-4743-3p,
hsa-miR-4716-5p, hsa-miR-2681-3p, hsa-miR-4661-3p, hsa-miR-4731-3p, hsa-miR-2355-3p, hsa-miR-4313, hsa-miR-891a-3p, hsa-miR-4457, hsa-miR-5697, hsa-miR-6804-5p, hsa-miR-5692b, hsa-miR-125a-3p, hsa-miR-6769b-5p, hsa-miR-4778-3p, hsa-miR-3652, hsa-miR-5583-3p, hsa-miR-4520-3p, hsa-miR-4477a, hsa-miR-623, hsa-miR-216a-3p, hsa-miR-373-5p, hsa-let-7e-5p, hsa-miR-6773-3p, hsa-miR-570-5p, hsa-miR-17-5p,
hsa-miR-4429, hsa-miR-6785-5p, hsa-miR-335-5p, hsa-miR-7974, hsa-miR-4755-3p, hsa-miR-136-5p, hsa-miR-3689a-3p, hsa-miR-4726-3p, hsa-miR-6829-3p, hsa-miR-6504-3p, hsa-miR-455-5p, hsa-miR-26a-5p, hsa-miR-548ag, hsa-miR-3671, hsa-miR-6747-3p, hsa-miR-520h, hsa-miR-4644, hsa-miR-4740-5p, hsa-miR-548at-5p, hsa-miR-4690-5p, hsa-miR-215-3p, hsa-miR-6883-5p, hsa-miR-3929, hsa-miR-181a-5p, hsa-miR-4483,
hsa-miR-526b-3p, hsa-miR-143-5p, hsa-miR-485-5p, hsa-miR-6847-3p, hsa-miR-4781-3p, hsa-miR-6852-3p, hsa-miR-491-5p, hsa-miR-4450, hsa-miR-589-3p, hsa-miR-4279, hsa-miR-4438, hsa-miR-1277-5p, hsa-miR-1273h-5p, hsa-miR-744-3p, hsa-miR-6746-3p, hsa-miR-411-5p, hsa-miR-3122, hsa-miR-5698, hsa-miR-3199, hsa-miR-1293, hsa-miR-6787-3p, hsa-miR-302d-3p, hsa-miR-7847-3p, hsa-miR-6878-3p, hsa-miR-101-3p,
hsa-miR-1825, hsa-miR-320b, hsa-miR-6766-5p, hsa-let-7b-5p, hsa-miR-301a-3p, hsa-miR-4458, hsa-miR-302b-3p, hsa-miR-2276-3p, hsa-miR-1976, hsa-miR-3940-5p, hsa-miR-363-5p, hsa-miR-199a-5p, hsa-miR-329-5p, hsa-miR-211-5p, hsa-miR-92a-2-5p, hsa-miR-4474-3p, hsa-miR-876-3p, hsa-miR-1271-3p, hsa-let-7d-5p, hsa-miR-500b-3p, hsa-miR-8485, hsa-miR-548at-3p, hsa-miR-142-5p, hsa-miR-5002-5p, hsa-miR-2116-3p,
hsa-miR-367-5p, hsa-let-7g-5p, hsa-miR-23a-5p, hsa-miR-31-3p, hsa-miR-6855-5p, hsa-miR-1234-3p, hsa-miR-6794-3p, hsa-miR-3622b-5p, hsa-miR-877-3p, hsa-miR-1224-3p, hsa-miR-202-3p, hsa-miR-6890-5p, hsa-miR-504-3p, hsa-miR-4776-5p, hsa-miR-331-3p, hsa-miR-93-5p, hsa-miR-619-5p, hsa-miR-4291, hsa-miR-4430, hsa-miR-218-5p, hsa-miR-3145-3p, hsa-miR-4638-5p, hsa-miR-3688-3p, hsa-miR-19b-1-5p, hsa-miR-19a-3p,
hsa-miR-4524b-3p, hsa-miR-6849-3p, hsa-miR-340-5p, hsa-miR-186-3p, hsa-miR-887-5p, hsa-miR-215-5p, hsa-miR-193b-3p, hsa-miR-19a-5p, hsa-miR-3689b-3p, hsa-miR-3619-3p, hsa-miR-3156-3p, hsa-miR-34a-5p, hsa-miR-500a-5p, hsa-miR-7106-5p, hsa-miR-3912-5p, hsa-miR-130a-3p, hsa-miR-362-3p, hsa-miR-302e, hsa-miR-6514-3p, hsa-miR-7856-5p, hsa-miR-6779-5p, hsa-miR-4755-5p, hsa-miR-4643, hsa-miR-484, hsa-miR-30b-5p,
hsa-miR-149-3p, hsa-miR-30a-5p, hsa-miR-4517, hsa-miR-3148, hsa-miR-3913-5p, hsa-miR-6736-3p, hsa-miR-519d-3p, hsa-miR-6741-3p, hsa-miR-4659b-3p, hsa-miR-6748-5p, hsa-miR-6832-3p, hsa-miR-520c-3p, hsa-miR-6767-3p, hsa-miR-106a-3p, hsa-miR-7162-3p, hsa-miR-6888-3p, hsa-miR-6884-5p, hsa-miR-4284, hsa-miR-152-3p, hsa-miR-492, hsa-miR-654-5p, hsa-miR-1281, hsa-miR-3934-5p, hsa-miR-4446-5p, hsa-miR-1304-3p,
hsa-miR-6832-5p, hsa-miR-548s, hsa-miR-148b-3p, hsa-miR-6501-5p, hsa-miR-16-5p, hsa-miR-520g-3p, hsa-miR-4691-5p, hsa-miR-6742-3p, hsa-miR-520a-3p, hsa-miR-199b-5p, hsa-miR-4722-3p, hsa-miR-548m, hsa-miR-4695-3p, hsa-miR-513b-5p, hsa-miR-498-5p, hsa-miR-4638-3p, hsa-miR-3194-5p, hsa-miR-520d-3p, hsa-miR-3679-3p, hsa-miR-365a-5p, hsa-miR-6875-3p, hsa-miR-6074, hsa-miR-3130-3p, hsa-miR-374b-5p, hsa-miR-365b-5p,
hsa-miR-4789-5p, hsa-miR-18a-3p, hsa-miR-1972, hsa-miR-3689c, hsa-miR-335-3p, hsa-miR-4800-5p, hsa-miR-301b-3p, hsa-miR-372-3p, hsa-miR-1296-3p, hsa-miR-552-3p, hsa-miR-15b-5p, hsa-miR-520e-3p, hsa-miR-548ap-3p
